Gene set: PMC4580625-pone.0138726.s006.xlsx-Immune Molecular modules-NFKB1 Mod NFKB1
Species: Homo sapiens
Database: Enrichr library Rummagene transcription factors
Study: PMC4580625
Set type: gene sets mined from supplementary tables of open-access papers
Resource: https://rummagene.com/

Genes (97):
ACOT13, ACSL1, ACTN1, ADIPOR1, AIG1, ALPK1, APBB1IP, APH1B, ARCN1, ARHGAP15, ARPC5, ASB8, C1GALT1C1, CAB39, CAPZA1, CARS1, CCDC28A, CD59, CDC42EP2, CNN2, COPB2, CPSF2, CPT2, CTDP1, DGCR2,
DNAJC5, DYSF, ERGIC2, FADD, FLOT2, FUT7, GCA, GRAMD1A, GSKIP, HSPA1A, HSPA1L, IL6R, JAK3, KCTD21, KRCC1, KREMEN1, LARP4B, LIMK2, LPCAT3, MAX, MCMBP, MFAP1, MMADHC, MPP1, MRTFA,
MSL3, MVP, NFE2, NFKB1, NKAP, PAFAH1B1, PDCD10, PELO, PGS1, PHF23, PIK3CB, PLEKHO2, PPP1CB, PPP1R3D, RNF10, RNF20, S1PR4, SAFB, SBNO2, SCN1B, SLA, SLC12A9, SLC25A37, SLC40A1, SLC8B1,
SNX20, SPOP, SRP54, STAT5A, STAT5B, TACC3, TBC1D15, TBL1XR1, TLR2, TLR8, TMEM33, TNFRSF1A, TTC1, UBAP1, UBE2H, UBOX5, UGP2, VBP1, YIPF1, YIPF4, ZCCHC9, ZNF438
